Organism: Homo sapiens
Source: Harmonizome dataset HPO Gene-Disease Associations
Set type: phenotype
Association: gene-phenotype associations by mapping disease genes to disease phenotypes
Measurement: association by data aggregation

Genes (20):
- ANK2 (ankyrin 2)
- BRAT1 (BRCA1 associated ATM activator 1)
- CACNA1D (calcium voltage-gated channel subunit alpha1 D)
- CAVIN1 (caveolae associated protein 1)
- DST (dystonin)
- EFEMP2 (EGF-like fibulin extracellular matrix protein 2)
- GLUL (glutamate-ammonia ligase)
- HCN4 (hyperpolarization activated cyclic nucleotide gated potassium channel 4)
- LMNA (lamin A/C)
- NPPA (natriuretic peptide A)
- PAX8 (paired box 8)
- PRKAG2 (protein kinase AMP-activated non-catalytic subunit gamma 2)
- SCN5A (sodium voltage-gated channel alpha subunit 5)
- SCN9A (sodium voltage-gated channel alpha subunit 9)
- SLC25A20 (solute carrier family 25 member 20)
- TLL1 (tolloid like 1)
- TMEM43 (transmembrane protein 43)
- TRPM4 (transient receptor potential cation channel subfamily M member 4)
- TSPYL1 (TSPY like 1)
- TWNK (twinkle mtDNA helicase)

Gene set: bradycardia
A slower than normal heart rate (in adults, slower than 60 beats per minute). (Human Phenotype Ontology, HP_0001662)
Link: http://compbio.charite.de/hpoweb/showterm?id=HP:0001662
